# TG(15:0/18:2(9Z,12Z)/16:0)[iso6]

Organism: Homo sapiens
Source: Harmonizome dataset HMDB Metabolites of Enzymes
Set type: metabolite
Association: protein-metabolite associations by manual literature curation
Measurement: association by literature curation

Genes (26):
APOC2 CEL CES1 DGAT1 DGAT2 GPAT3 LIPC LIPE LIPF LIPG LPL MGLL MOGAT1 MOGAT2 MOGAT3 MTTP P4HB PLB1 PLIN4 PNLIP PNLIPRP1 PNLIPRP2 PNLIPRP3 PNPLA2 PNPLA3
PNPLA4

Link: http://www.hmdb.ca/metabolites/HMDB11710
